Organism: Rattus norvegicus
Source: TISSUES (Jensen lab), knowledge channel; confidence from 1 to 5
Aspect: BrendaTissueOBO

Genes annotated directly (1):
- Spn (sialophorin): confidence 4, UniProtKB-RC

Term: thymocyte
Lymphocyte within the thymus; term usually applied to an immature lymphocyte.
Identifier: BTO:0001372
Parent terms: is a pre-T-lymphocyte; part of thymus
